Transcription factor: Pias2 (protein inhibitor of activated STAT 2)
Species: Mus musculus
Database: TFLink, small-scale evidence

Targets (2):
- Hoxb1 (homeobox B1): inferred by curator [TRRUST]; PMID 29087512, 16675951
- Nr3c1 (nuclear receptor subfamily 3, group C, member 1): inferred by curator [TRRUST]; PMID 29087512, 11893729
